Organism: Homo sapiens
Source: miEAA, NPInter mature

microRNAs (50):
hsa-miR-1255a, hsa-miR-1255b-5p, hsa-miR-1267, hsa-miR-1275, hsa-miR-1283, hsa-miR-1323, hsa-miR-141-3p, hsa-miR-142-3p, hsa-miR-143-3p, hsa-miR-183-3p, hsa-miR-186-3p, hsa-miR-194-3p, hsa-miR-200a-3p, hsa-miR-21-3p, hsa-miR-216b-5p, hsa-miR-222-3p, hsa-miR-223-3p, hsa-miR-28-3p, hsa-miR-3134, hsa-miR-3176, hsa-miR-33a-3p, hsa-miR-340-3p, hsa-miR-4297, hsa-miR-4307, hsa-miR-4328,
hsa-miR-4770, hsa-miR-493-3p, hsa-miR-544b, hsa-miR-548a-5p, hsa-miR-548b-3p, hsa-miR-548c-3p, hsa-miR-548d-3p, hsa-miR-548h-5p, hsa-miR-548i, hsa-miR-548j-5p, hsa-miR-548o-3p, hsa-miR-548p, hsa-miR-548w, hsa-miR-559, hsa-miR-578, hsa-miR-582-3p, hsa-miR-587, hsa-miR-590-3p, hsa-miR-596, hsa-miR-600, hsa-miR-6088, hsa-miR-630, hsa-miR-708-3p, hsa-miR-944, hsa-miR-96-3p

microRNA set: DIP2B
